# decreased hippocampal fornix size

Organism: Rattus norvegicus
Source: Rat Genome Database, Mammalian Phenotype annotations

decreased size of the hippocampal fornix

Genes whose perturbation gives this phenotype (1):
- Csf1r (colony stimulating factor 1 receptor): PMID:33450391

Identifier: MP:0020545
Synonyms: decreased fornix hippocampus size; decreased hippocampus fornix size; reduced fornix hippocampus size; reduced hippocampal fornix size; reduced hippocampus fornix size; small fornix hippocampus
Parent terms: is a abnormal hippocampal fornix size
